MYH9 related thrombocytopenia
Homo sapiens, Enrichr library Rare Diseases GeneRIF ARCHS4 Predictions

Set type: genes associated with a disease
Resource: https://www.ncbi.nlm.nih.gov/gene/about-generif

Genes (200):
ABCC4, ABLIM3, ACRBP, ACTN1, ADIPOR1, AGBL5, AKAP19, ALOX12, ANKRD55, ANO6, AQP10, ARHGAP18, ARHGAP6, ARPC1B, BEND2, BIN2, BMP6, C11orf21, CABP5, CAPN1, CAVIN2, CCND3, CD226, CETP, CFAP161,
CLEC1B, CMTM5, CNST, CPNE5, CTD-3214H19.16, CTDSPL, CTSA, CXCR2P1, DAPP1, DDX11L1, DDX11L10, DDX11L16, DDX11L2, DDX11L9, DOK2, DYTN, E2F6P4, EHD3, ELOVL7, ENKUR, ESAM, F13A1, FAXDC2, FERMT3, FLI1,
FO538757.2, FRMD3, FYB1, GAS2L1, GFI1B, GGTA1P, GIPC3, GLYATL1P1, GNG11, GP1BA, GP6, GP9, GPR55, GPSM3, GPX1, GRAP2, GSTA6P, H2AC6, H3C10, HACD4, HBQ1, HSD17B3, IKBKG, ILK, ITGA2B,
ITGB3, KCTD20, KIF28P, KIF2A, LAMTOR1, LDLRAP1, LEPROT, LGALS12, LIMS1, LIMS3, LPAR5, LRRC32, LSMEM1, LY6G6E, LY6G6F, MAP3K7CL, MARCHF2, MAX, MBNL1, MEPCE, MFAP3L, MFSD1, MINDY1, MIR1199, MLH3,
MMD, MPIG6B, MPP1, MSN, MTPN, NAT8B, NCBP2L, NCOA4, NT5C3A, NT5M, OST4, P2RX1, P2RY12, PACSIN2, PADI4, PCGF5, PDE6H, PDLIM1, PEAR1, PF4, PF4V1, PIP4P2, PKHD1L1, PPBP, PPBPP2,
PRKAR2B, PSTPIP2, PTCRA, PTGS1, PTP4A2P2, PTPN18, R3HDM4, RAB27B, RAB31, RAB37, RASA3, RGS10, RGS18, RNF11, RP11-1180F24.1, RP11-142C4.4, RP11-142C4.5, RP11-578F21.9, RP11-632K20.7, RPL23AP7, RRM2P3, RSU1, RUFY1, SCFD2, SCGB1C1,
SCGB1C2, SELP, SH3BGRL2, SKAP2, SLA2, SLC10A3, SLFN14, SMIM5, SMOX, SNAP23, SPDYC, SPX, STK40, STX11, STXBP2, TAGLN2, TAL1, TGFB1, THEM5, TLN1, TLR5, TM6SF1, TMBIM1, TMEM140, TMEM40,
TMEM91, TNFSF4, TRAPPC1, TRBV7-4, TRBV7-5, TREML1, TREML3P, TRIM40, TRIM58, TSPAN33, TUBA4A, TUBA8, TUBB1, UBL4A, UBXN11, UNC13D, VCL, VSIG2, WDR1, WHAMMP2, WIPF1, XK, XXBAC-BPG32J3.20, ZNF185, ZYX
